Organism: Homo sapiens
Source: miEAA, MNDR precursor

microRNAs (12):
- hsa-mir-1184-1
- hsa-mir-124-2
- hsa-mir-124-3
- hsa-mir-151a
- hsa-mir-1972-1
- hsa-mir-203a
- hsa-mir-371a
- hsa-mir-451a
- hsa-mir-486-1
- hsa-mir-509-1
- hsa-mir-663a
- hsa-mir-664a

microRNA set: Aortic Aneurysm Thoracic
